Gene list: MP_DECREASED_HIPPOCAMPUS_VOLUME
Species: Mus musculus
Database: MSigDB 2026.2.Mm, Mammalian Phenotype Ontology
Description: decrease from the average range of the hippocampus volume compared to normal
Exact source: MP:0020083

Members (11):
- Adcy3 (adenylate cyclase 3)
- Bdnf (brain derived neurotrophic factor)
- Cplx2 (complexin 2)
- Dyrk1a (dual-specificity tyrosine phosphorylation regulated kinase 1a)
- Foxg1 (forkhead box G1)
- Immt (inner membrane protein, mitochondrial)
- Nr2f1 (nuclear receptor subfamily 2, group F, member 1)
- Slc6a8 (solute carrier family 6 (neurotransmitter transporter, creatine), member 8)
- Tcf4 (transcription factor 4)
- Trappc9 (trafficking protein particle complex 9)
- Zdhhc17 (zinc finger, DHHC domain containing 17)
